# Pick1

Organism: Mus musculus
Source: miEAA, NPInter mature

microRNAs (4):
- mmu-miR-181d-5p
- mmu-miR-329-3p
- mmu-miR-361-5p
- mmu-miR-362-5p
